Gene list: Adipose-L2-hASPC3
Species: Homo sapiens
Database: Enrichr library Azimuth 2023
Set type: marker genes of a cell type
Resource: https://azimuth.hubmapconsortium.org/

Genes (9):
- NEGR1 (neuronal growth regulator 1)
- LAMA2 (laminin subunit alpha 2)
- ABCA9-AS1 (ABCA9 antisense RNA 1)
- C7 (complement C7)
- ABCA6 (ATP binding cassette subfamily A member 6)
- APOD (apolipoprotein D)
- ABCA9 (ATP binding cassette subfamily A member 9)
- CXCL12 (C-X-C motif chemokine ligand 12)
- ABCA10 (ATP binding cassette subfamily A member 10)
